PD182710
Homo sapiens, Probes & Drugs

Targets (10):
- HDAC1 (histone deacetylase 1): biochemical pActivity 7.54; cellular pActivity 5.66
- HDAC10 (histone deacetylase 10): biochemical pActivity 7.4
- HDAC11 (histone deacetylase 11): biochemical pActivity 7.41
- HDAC2 (histone deacetylase 2): biochemical pActivity 7.36
- HDAC3 (histone deacetylase 3): biochemical pActivity 7.64
- HDAC4 (histone deacetylase 4): biochemical pActivity 7.7
- HDAC5 (histone deacetylase 5): biochemical pActivity 7.34
- HDAC6 (histone deacetylase 6): biochemical pActivity 8.15
- HDAC8 (histone deacetylase 8): biochemical pActivity 6.41
- HDAC9 (histone deacetylase 9): biochemical pActivity 7.26
